Organism: Sus scrofa
Source: Gene Ontology annotations
Aspect: biological process
Evidence codes: IEA electronic annotation

Genes annotated directly: involved in, IEA (6):
- SLC6A3 (solute carrier family 6 member 3)
- SLC22A2 (solute carrier family 22 member 2)
- SLC29A4 (solute carrier family 29 member 4)
- MAPK15 (mitogen-activated protein kinase 15)
- SLC22A1 (solute carrier family 22 member 1)
- SLC22A3 (solute carrier family 22 member 3)

Further genes annotated to more specific terms (1):
SLC6A2

GO term: dopamine uptake
The directed movement of dopamine into a cell.
Identifier: GO:0090494
Parent terms: is a catecholamine uptake
Child terms with annotated genes: dopamine uptake involved in synaptic transmission (1)
